Phenotype: Thrombocytopenia
Organism: Homo sapiens
Source: Human Phenotype Ontology gene annotations (part 1 of 2)
A reduction in the number of circulating thrombocytes.
Identifier: HP:0001873
Synonyms: Low platelet count
Parent terms: is a Abnormal platelet count
Child terms with annotated genes: Congenital thrombocytopenia (7); Autoimmune thrombocytopenia (45); Neonatal alloimmune thrombocytopenia (15); Intermittent thrombocytopenia (5); Amegakaryocytic thrombocytopenia (6); Macrothrombocytopenia (19)

Genes with this phenotype in their diseases (394):
- ABCA1: Tangier disease (ORPHA:31150, occasional)
- ABCD4: methylmalonic acidemia with homocystinuria, type cblJ (OMIM:614857, 1/2)
- ABCG8 (ATP binding cassette subfamily G member 8): sitosterolemia 1 (OMIM:210250, 1/1)
- ABL1: Chronic myeloid leukemia (ORPHA:521, frequent)
- ACAD9: Acyl-CoA dehydrogenase 9 deficiency (ORPHA:99901, frequent); acyl-CoA dehydrogenase 9 deficiency (OMIM:611126)
- ACD: Hoyeraal-Hreidarsson syndrome (ORPHA:3322, very frequent); Dyskeratosis congenita (ORPHA:1775, very frequent)
- ACTB: ACTB-associated syndromic thrombocytopenia (OMIM:620475, 7/7)
- ACTN1: platelet-type bleeding disorder 15 (OMIM:615193, 13/13); Autosomal dominant macrothrombocytopenia (ORPHA:140957, very frequent)
- ADA2: Diamond-Blackfan anemia (ORPHA:124, very rare)
- ADAMTS13: congenital thrombotic thrombocytopenic purpura (OMIM:274150)
- ADAR: Aicardi-Goutieres syndrome 6 (OMIM:615010, 2/14)
- ADH5: AMED syndrome, digenic (OMIM:619151, 6/6)
- AFG2A: microcephaly-intellectual disability-sensorineural hearing loss-epilepsy-abnormal muscle tone syndrome (OMIM:616577, 3/14); Microcephaly-intellectual disability-sensorineural hearing loss-epilepsy-abnormal muscle tone syndrome (ORPHA:457351, occasional)
- AGK: Sengers syndrome (OMIM:212350, 1/2)
- AK2: reticular dysgenesis (OMIM:267500, 3/8)
- ALG12: ALG12-CDG (ORPHA:79324, occasional)
- ALG8: ALG8-CDG (ORPHA:79325, frequent); ALG8-congenital disorder of glycosylation (OMIM:608104, 3/3)
- ALK: Neuroblastoma (ORPHA:635, frequent)
- AMN: Imerslund-Gräsbeck syndrome (ORPHA:35858, occasional)
- ANKRD11: 16q24.3 microdeletion syndrome (ORPHA:261250, occasional)
- ANKRD26: thrombocytopenia 2 (OMIM:188000, 48/48)
- AP3B1: Hermansky-Pudlak syndrome 2 (OMIM:608233, 2/2)
- APOA1: (OMIM:620657, 1/1)
- APOE: sea-blue histiocyte syndrome (OMIM:269600, 2/2)
- ARHGAP31 (Rho GTPase activating protein 31): Adams-Oliver syndrome (ORPHA:974, occasional)
- ARPC1B (actin related protein 2/3 complex subunit 1B): platelet abnormalities with eosinophilia and immune-mediated inflammatory disease (OMIM:617718, 1/3)
- ARVCF: 22q11.2 deletion syndrome (ORPHA:567, occasional)
- ASAH1 (N-acylsphingosine amidohydrolase 1): Farber disease (ORPHA:333, very rare)
- ASXL1: Aggressive systemic mastocytosis (ORPHA:98850, occasional); Systemic mastocytosis with associated hematologic neoplasm (ORPHA:98849, frequent)
- ATP6AP1: immunodeficiency 47 (OMIM:300972, 1/1)
- ATP7B: Wilson disease (OMIM:277900, 1/2); Wilson disease (ORPHA:905, very frequent)
- ATRX: Alpha-thalassemia-myelodysplastic syndrome (ORPHA:231401, very frequent)
- BANK1: Systemic lupus erythematosus (ORPHA:536, occasional)
- BCOR: Acute promyelocytic leukemia (ORPHA:520, frequent)
- BCR: Chronic myeloid leukemia (ORPHA:521, frequent)
- BLK: Systemic lupus erythematosus (ORPHA:536, occasional)
- BLOC1S6: Hermansky-Pudlak syndrome 9 (OMIM:614171, 1/1)
- BRCA1 (BRCA1 DNA repair associated): Fanconi anemia (ORPHA:84, very frequent)
- BRCA2: Fanconi anemia (ORPHA:84, very frequent)
- BRIP1 (BRCA1 interacting DNA helicase 1): Fanconi anemia (ORPHA:84, very frequent)
- BTK: X-linked agammaglobulinemia (ORPHA:47, occasional)
- BTNL2: Sarcoidosis (ORPHA:797, frequent)
- C1GALT1C1: hemolytic uremic syndrome, atypical, 8, with rhizomelic short stature (OMIM:301110, 2/2)
- C3: atypical hemolytic-uremic syndrome with C3 anomaly (OMIM:612925)
- C4A: Systemic lupus erythematosus (ORPHA:536, occasional)
- C4B: Systemic lupus erythematosus (ORPHA:536, occasional)
- CA2: Osteopetrosis with renal tubular acidosis (ORPHA:2785, occasional)
- CALR: Primary myelofibrosis (ORPHA:824, frequent)
- CASP10 (caspase 10): autoimmune lymphoproliferative syndrome type 2A (OMIM:603909)
- CBL (Cbl proto-oncogene): Aggressive systemic mastocytosis (ORPHA:98850, occasional)
- CD36 (CD36 molecule (CD36 blood group)): platelet-type bleeding disorder 10 (OMIM:608404)
- CD40LG: hyper-IgM syndrome type 1 (OMIM:308230)
- CD46 (CD46 molecule): atypical hemolytic-uremic syndrome with MCP/CD46 anomaly (OMIM:612922); HELLP syndrome (ORPHA:244242, obligate)
- CDC40: pontocerebellar hypoplasia, type 15 (OMIM:619302, 2/9)
- CDC42: Takenouchi-Kosaki syndrome (OMIM:616737, very rare); Takenouchi-Kosaki syndrome (ORPHA:487796, frequent)
- CFB (complement factor B): atypical hemolytic-uremic syndrome with B factor anomaly (OMIM:612924)
- CFH: hemolytic uremic syndrome, atypical, susceptibility to, 1 (OMIM:235400); HELLP syndrome (ORPHA:244242, obligate)
- CFHR1: hemolytic uremic syndrome, atypical, susceptibility to, 1 (OMIM:235400)
- CFHR3 (complement factor H related 3): hemolytic uremic syndrome, atypical, susceptibility to, 1 (OMIM:235400)
- CFI: atypical hemolytic-uremic syndrome with I factor anomaly (OMIM:612923); HELLP syndrome (ORPHA:244242, obligate)
- CLCN7: autosomal recessive osteopetrosis 4 (OMIM:611490, 1/1); Albers-Schönberg osteopetrosis (ORPHA:53, occasional); Intermediate osteopetrosis (ORPHA:210110)
- CLPB: 3-methylglutaconic aciduria, type VIIB (OMIM:616271, 1/5)
- COG1: COG1-congenital disorder of glycosylation (OMIM:611209, 1/2)
- COG4: COG4-CDG (ORPHA:263501, frequent)
- COG6: COG6-congenital disorder of glycosylation (OMIM:614576, 5/5)
- COL4A3 (collagen type IV alpha 3 chain): X-linked Alport syndrome (OMIM:301050)
- COL4A4: X-linked Alport syndrome (OMIM:301050)
- COL4A5: X-linked Alport syndrome (OMIM:301050)
- COMT: 22q11.2 deletion syndrome (ORPHA:567, occasional)
- COPZ1: severe congenital neutropenia 12 (OMIM:621439, 2/2)
- CORIN: Preeclampsia (ORPHA:275555, very rare)
- CR2: Systemic lupus erythematosus (ORPHA:536, occasional)
- CRELD1 (CRELD disulfide isomerase 1): Jeffries-Lakhani neurodevelopmental syndrome (OMIM:620771, 1/18)
- CTC1: cerebroretinal microangiopathy with calcifications and cysts 1 (OMIM:612199, occasional); Dyskeratosis congenita (ORPHA:1775, very frequent)
- CTLA4: Systemic lupus erythematosus (ORPHA:536, occasional)
- CUBN: Imerslund-Gräsbeck syndrome (ORPHA:35858, occasional)
- CYCS: thrombocytopenia 4 (OMIM:612004, 29/29)
- DCLRE1C: Omenn syndrome (OMIM:603554)
- DEF6 (DEF6 guanine nucleotide exchange factor): immunodeficiency 87 and autoimmunity (OMIM:619573, 1/3)
- DGKE (diacylglycerol kinase epsilon): immunoglobulin-mediated membranoproliferative glomerulonephritis (OMIM:615008, occasional)
- DGUOK: mitochondrial DNA depletion syndrome 3 (hepatocerebral type) (OMIM:251880)
- DHFR: constitutional megaloblastic anemia with severe neurologic disease (OMIM:613839)
- DIAPH1: DIAPH1-related sensorineural hearing loss-thrombocytopenia syndrome (ORPHA:494444, very frequent); autosomal dominant nonsyndromic hearing loss 1 (OMIM:124900, 8/8)
- DKC1: dyskeratosis congenita, X-linked (OMIM:305000, 1/3); Hoyeraal-Hreidarsson syndrome (ORPHA:3322, very frequent); Dyskeratosis congenita (ORPHA:1775, very frequent)
- DLL4: Adams-Oliver syndrome (ORPHA:974, occasional)
- DNAJC21: Shwachman-Diamond syndrome 1 (OMIM:260400); bone marrow failure syndrome 3 (OMIM:617052, 3/4); Shwachman-Diamond syndrome (ORPHA:811, frequent)
- DNASE1: Systemic lupus erythematosus (ORPHA:536, occasional); systemic lupus erythematosus (OMIM:152700)
- DOCK2: DOCK2 deficiency (OMIM:616433, 1/5)
- DOCK6: Adams-Oliver syndrome (ORPHA:974, occasional)
- DZIP1L (DAZ interacting zinc finger protein 1 like): Autosomal recessive polycystic kidney disease (ORPHA:731, occasional)
- EFL1: Shwachman-Diamond syndrome (ORPHA:811, frequent); Shwachman-Diamond syndrome 2 (OMIM:617941, 4/4)
- ELANE: Cyclic neutropenia (ORPHA:2686, occasional)
- EOGT: Adams-Oliver syndrome (ORPHA:974, occasional)
- EPHB2: bleeding disorder, platelet-type, 22 (OMIM:618462, 1/2)
- ERBB3 (erb-b2 receptor tyrosine kinase 3): Familial Erythroleukemia (OMIM:133180)
- ERCC4: Fanconi anemia (ORPHA:84, very frequent)
- ERCC6L2: pancytopenia-developmental delay syndrome (OMIM:615715, 3/3)
- ESCO2: Roberts syndrome (ORPHA:3103, occasional)
- ETS1: Systemic lupus erythematosus (ORPHA:536, occasional)
- ETV6: thrombocytopenia 5 (OMIM:616216, 23/23)
- EXOC3L2: brain malformation renal syndrome (OMIM:620943, 1/1)
- FAAP100: Fanconi anemia complementation group X (OMIM:621258, 1/1); Fanconi anemia (ORPHA:84, very frequent)
- FANCA: Fanconi anemia complementation group A (OMIM:227650); Fanconi anemia (ORPHA:84, very frequent)
- FANCB: Fanconi anemia complementation group B (OMIM:300514, 5/10); Fanconi anemia (ORPHA:84, very frequent)
- FANCC: Fanconi anemia complementation group C (OMIM:227645, 11/11); Fanconi anemia (ORPHA:84, very frequent)
- FANCD2: Fanconi anemia complementation group D2 (OMIM:227646); Fanconi anemia (ORPHA:84, very frequent)
- FANCE: Fanconi anemia (ORPHA:84, very frequent); Fanconi anemia complementation group E (OMIM:600901)
- FANCF: Fanconi anemia complementation group F (OMIM:603467, 1/1); Fanconi anemia (ORPHA:84, very frequent)
- FANCG (FA complementation group G): Fanconi anemia complementation group G (OMIM:614082); Fanconi anemia (ORPHA:84, very frequent)
- FANCI: Fanconi anemia complementation group I (OMIM:609053, 1/3); Fanconi anemia (ORPHA:84, very frequent)
- FANCL: Fanconi anemia (ORPHA:84, very frequent)
- FANCM: Fanconi anemia (ORPHA:84, very frequent)
- FARS2: combined oxidative phosphorylation defect type 14 (OMIM:614946, occasional)
- FCGR2A (Fc gamma receptor IIa): systemic lupus erythematosus (OMIM:152700)
- FCGR2B: Systemic lupus erythematosus (ORPHA:536, occasional); systemic lupus erythematosus (OMIM:152700)
- FCGR2C: Immune thrombocytopenia (ORPHA:3002, very frequent)
- FCGR3B: Systemic lupus erythematosus (ORPHA:536, occasional)
- FIP1L1: Acute promyelocytic leukemia (ORPHA:520, frequent)
- FLI1: bleeding disorder, platelet-type, 21 (OMIM:617443, 6/9); Jacobsen syndrome (ORPHA:2308, very frequent)
- FLNA (filamin A): intestinal pseudoobstruction, neuronal, chronic idiopathic, X-linked (OMIM:300048)
- FLT1: Preeclampsia (ORPHA:275555, very rare)
- FOCAD (focadhesin): liver disease, severe congenital (OMIM:619991, 3/14)
- FOXP3: immune dysregulation-polyendocrinopathy-enteropathy-X-linked syndrome (OMIM:304790, 19/88)
- FRYL: Pan-Chung-Bellen syndrome (OMIM:621049, 1/1)
- FYB1: thrombocytopenia 3 (OMIM:273900, 8/8)
- G6PC3: autosomal recessive severe congenital neutropenia due to G6PC3 deficiency (OMIM:612541)
- GALE: thrombocytopenia 13, syndromic (OMIM:620776, 5/5)
- GATA1: beta-thalassemia-X-linked thrombocytopenia syndrome (OMIM:314050, 3/3); Diamond-Blackfan anemia (ORPHA:124, very rare); Beta-thalassemia-X-linked thrombocytopenia syndrome (ORPHA:231393, very frequent); 1 more
- GATA2: GATA2 deficiency spectrum (ORPHA:228423, very frequent)
- GBA1: Gaucher disease type 3 (ORPHA:77261, frequent); Gaucher disease type 2 (ORPHA:77260, frequent); Gaucher disease type 1 (ORPHA:77259, frequent); 6 more
- GCSH: multiple mitochondrial dysfunctions syndrome 7 (OMIM:620423, 1/1)
- GFI1B: Autosomal dominant macrothrombocytopenia (ORPHA:140957, very frequent); platelet-type bleeding disorder 17 (OMIM:187900, 6/6)
- GIMAP5: portal hypertension, noncirrhotic, 2 (OMIM:619463, 8/9)
- GNA14: Tufted angioma (ORPHA:1063, occasional); Kaposiform hemangioendothelioma (ORPHA:2122, frequent)
- GNE: thrombocytopenia 12 with or without myopathy (OMIM:620757, 14/14)
- GP1BA: Bernard-Soulier syndrome, type A2, autosomal dominant (OMIM:153670, 4/4); Autosomal dominant macrothrombocytopenia (ORPHA:140957, very frequent); Bernard-Soulier syndrome (OMIM:231200, 1/1)
- GP1BB (glycoprotein Ib platelet subunit beta): 22q11.2 deletion syndrome (ORPHA:567, occasional); Autosomal dominant macrothrombocytopenia (ORPHA:140957, very frequent); Bernard-Soulier syndrome (OMIM:231200, 1/1)
- GP9: Bernard-Soulier syndrome (OMIM:231200, 1/1)
- GTF3C3 (general transcription factor IIIC subunit 3): neurodevelopmental disorder with dysmorphic facies, brain anomalies, and seizures (OMIM:621201, 1/1)
- GUCY1A1: Moyamoya disease with early-onset achalasia (OMIM:615750, 1/4); Moyamoya disease with early-onset achalasia (ORPHA:401945, occasional)
- HACE1: Neuroblastoma (ORPHA:635, frequent)
- HEATR3: Diamond-Blackfan anemia (ORPHA:124, very rare); Diamond-Blackfan anemia 21 (OMIM:620072, 1/6)
- HELLPAR: HELLP syndrome (ORPHA:244242, obligate)
- HIRA: 22q11.2 deletion syndrome (ORPHA:567, occasional)
- HLA-B (major histocompatibility complex, class I, B): Stevens-Johnson syndrome (ORPHA:36426, occasional)
- HLA-DRB1: Systemic lupus erythematosus (ORPHA:536, occasional); Sarcoidosis (ORPHA:797, frequent)
- HLCS: holocarboxylase synthetase deficiency (OMIM:253270); Holocarboxylase synthetase deficiency (ORPHA:79242, occasional)
- HSCB: anemia, sideroblastic, 5 (OMIM:619523, 1/1)
- IFIH1: Aicardi-Goutieres syndrome 7 (OMIM:615846, 2/5)
- IFNG: Idiopathic aplastic anemia (ORPHA:88, occasional)
- IGHG1: Systemic lupus erythematosus (ORPHA:536, occasional)
- IKZF1: Stevens-Johnson syndrome (ORPHA:36426, occasional)
- IKZF5: thrombocytopenia 7 (OMIM:619130, 23/23)
- IL10: Systemic lupus erythematosus (ORPHA:536, occasional)
- IL6ST: Stuve-Wiedemann syndrome 2 (OMIM:619751, 1/2)
- IRAK1: Systemic lupus erythematosus (ORPHA:536, occasional); Pediatric systemic lupus erythematosus (ORPHA:93552, frequent)
- IRF1: immunodeficiency 117 (OMIM:620668, 1/2)
- IRF2BP2: Acute promyelocytic leukemia (ORPHA:520, frequent)
- IRF5: Systemic lupus erythematosus (ORPHA:536, occasional)
- IRF8: immunodeficiency 32B (OMIM:226990, 1/1)
- ITGA2B: Autosomal dominant macrothrombocytopenia (ORPHA:140957, very frequent); platelet-type bleeding disorder 16 (OMIM:187800, 5/5)
- ITGAM: Systemic lupus erythematosus (ORPHA:536, occasional)
- ITGB3: bleeding disorder, platelet-type, 24 (OMIM:619271, 15/15); Autosomal dominant macrothrombocytopenia (ORPHA:140957, very frequent)
- ITK (IL2 inducible T cell kinase): lymphoproliferative syndrome 1 (OMIM:613011)
- ITPR3: immunodeficiency 133 (OMIM:621254, 1/3)
- IVD: isovaleric acidemia (OMIM:243500)
- JAK2: Primary myelofibrosis (ORPHA:824, frequent)
- JAZF1: Systemic lupus erythematosus (ORPHA:536, occasional)
- JMJD1C (jumonji domain containing 1C): 22q11.2 deletion syndrome (ORPHA:567, occasional)
- KARS1: Early-onset progressive leukoencephalopathy-central nervous system calcification-deafness-visual impairment syndrome (ORPHA:3240, occasional)
- KIAA0319L: Systemic lupus erythematosus (ORPHA:536, occasional)
- KIF15: braddock-carey syndrome 2 (OMIM:619981, 1/1); 21q22.11q22.12 microdeletion syndrome (ORPHA:261323, very frequent)
- KIT (KIT proto-oncogene, receptor tyrosine kinase): Systemic mastocytosis with associated hematologic neoplasm (ORPHA:98849, frequent)
- LARS2: hydrops-lactic acidosis-sideroblastic anemia-multisystemic failure syndrome (OMIM:617021)
- LBR: Pelger-Huet anomaly (OMIM:169400, 1/11)
- LCK: severe combined immunodeficiency due to LCK deficiency (OMIM:615758, 1/1)
- LIG4: DNA ligase IV deficiency (OMIM:606593)
- LIN28B: Neuroblastoma (ORPHA:635, frequent)
- LIPA: lysosomal acid lipase deficiency (OMIM:278000, 1/1)
- LMBRD1: methylmalonic aciduria and homocystinuria type cblF (OMIM:277380, 1/12)
- LMO1: Neuroblastoma (ORPHA:635, frequent)
- LRBA: combined immunodeficiency due to LRBA deficiency (OMIM:614700, 1/1)
- LYN: autoinflammatory disease, systemic, with vasculitis (OMIM:620376, 2/2)
- LYST: Chédiak-Higashi syndrome (ORPHA:167, occasional); Chediak-Higashi syndrome (OMIM:214500)
- MAD2L2: Fanconi anemia complementation group V (OMIM:617243, 1/1); Fanconi anemia (ORPHA:84, very frequent)
- MADD: deeah syndrome (OMIM:619004, 5/14); neurodevelopmental disorder with dysmorphic facies, impaired speech, and hypotonia (OMIM:619005, 1/8)
- MAN2B2: Congenital disorder of glycosylation, type 1EE (OMIM:621140, 1/1)
- MAP2K1: Langerhans cell histiocytosis (ORPHA:389, occasional)
- MECOM: radioulnar synostosis with amegakaryocytic thrombocytopenia 2 (OMIM:616738)
- MECP2: Systemic lupus erythematosus (ORPHA:536, occasional)
- MED12: cholestasis-pigmentary retinopathy-cleft palate syndrome (OMIM:301068, 1/4)
- MMAA: methylmalonic aciduria, cblA type (OMIM:251100)
- MMAB: methylmalonic aciduria, cblB type (OMIM:251110)
- MMACHC: Methylmalonic acidemia with homocystinuria, type cblC (ORPHA:79282, frequent); methylmalonic aciduria and homocystinuria type cblC (OMIM:277400)
- MMADHC: methylmalonic acidemia cblD type (OMIM:620953, 1/1)
- MMUT: Vitamin B12-unresponsive methylmalonic acidemia type mut- (ORPHA:79312, occasional); Vitamin B12-unresponsive methylmalonic acidemia type mut0 (ORPHA:289916, frequent); methylmalonic aciduria due to methylmalonyl-CoA mutase deficiency (OMIM:251000, 1/1)
- MOGS: MOGS-CDG (ORPHA:79330, occasional)
- MPIG6B: thrombocytopenia, anemia, and myelofibrosis (OMIM:617441, 4/4)
- MPL: Primary myelofibrosis (ORPHA:824, frequent); congenital amegakaryocytic thrombocytopenia (OMIM:604498)
- MTOR: macrocephaly-intellectual disability-neurodevelopmental disorder-small thorax syndrome (OMIM:616638)
- MVK: mevalonic aciduria (OMIM:610377)
- MYCN: Neuroblastoma (ORPHA:635, frequent)
- MYH9: macrothrombocytopenia and granulocyte inclusions with or without nephritis or sensorineural hearing loss (OMIM:155100, 10/10)
- MYSM1: Congenital progressive bone marrow failure-B-cell immunodeficiency-skeletal dysplasia syndrome (ORPHA:508542, frequent); bone marrow failure syndrome 4 (OMIM:618116, very rare)
- NAA10: Ogden syndrome (OMIM:300855, 1/8)
- NABP1: Acute promyelocytic leukemia (ORPHA:520, frequent)
- NAF1: pulmonary fibrosis and/or bone marrow failure syndrome, telomere-related, 7 (OMIM:620365, 1/5)
- NBEAL2 (neurobeachin like 2): gray platelet syndrome (OMIM:139090); Gray platelet syndrome (ORPHA:721, very frequent)
